membrane repolarization during bundle of His cell action potential
Canis lupus familiaris, Gene Ontology annotations

The process in which ions are transported across a membrane such that the bundle of His cardiac muscle cell membrane potential changes in the direction from the positive membrane potential at the peak of the action potential towards the negative resting potential.

Identifier: GO:0086050
Synonyms: membrane repolarization during bundle of His cardiac muscle cell action potential
Parent terms: is a membrane repolarization during cardiac muscle cell action potential; part of bundle of His cell action potential
Aspect: biological process
Evidence codes: IEA electronic annotation

Genes annotated directly (1):
- KCNA5 (potassium voltage-gated channel subfamily A member 5): involved in, IEA
